Gene list: MP_PANCREAS_FIBROSIS
Species: Mus musculus
Database: MSigDB 2026.2.Mm, Mammalian Phenotype Ontology
Description: invasion of fibrous connective tissue into the pancreas, often resulting from inflammation or injury
Exact source: MP:0003334

Members (9):
- Agtr2 (angiotensin II receptor, type 2)
- Bhlha15 (basic helix-loop-helix family, member a15)
- Cel (carboxyl ester lipase)
- Cys1 (cystin 1)
- Fgf10 (fibroblast growth factor 10)
- Hnf1b (HNF1 homeobox B)
- Lat (linker for activation of T cells)
- Pkd1 (polycystin 1, transient receptor potential channel interacting)
- Pkhd1 (polycystic kidney and hepatic disease 1)
